Fetal Development-L1-Stromal Cells
Homo sapiens, Enrichr library Azimuth 2023

Set type: marker genes of a cell type
Resource: https://azimuth.hubmapconsortium.org/

Genes (9):
COL1A2, COL3A1, COL5A1, COL5A2, COL6A2, DCN, IGF2, SPARC, VCAN
